Organism: Mus musculus
Source: miEAA, miRWalk GO mature

microRNAs (1):
mmu-miR-136-5p

microRNA set: GO0060628 regulation of er to golgi vesicle mediated transport
